Cell type: CA13_189, allen brain
Species: Homo sapiens
Database: Human Reference Atlas ASCT+B tables
Located in: gray matter of forebrain
Organ: allen brain
References: Siletti, Kimberly et al. 2022. "Transcriptomic diversity of cell types across the adult human brain." bioRxiv. https://doi.org/10.1101/2022.10.12.511898; https://doi.org/10.1101/2022.10.12.511898

Gene markers (3):
- ATP10A (ATPase phospholipid transporting 10A (putative))
- CCN1 (cellular communication network factor 1)
- CTXND1 (cortexin domain containing 1)
